Organism: Homo sapiens
Source: DisGeNET, all sources
Class: Finding

Score 0.1 to 0.3 (27):
ATP1A3 CACNA1A COL4A1 MT-TC MT-CO1 MT-CO2 MT-CO3 MT-CYB MT-ND1 MT-ND4 MT-ND5 MT-ND6 MT-TF MT-TH MT-TK MT-TL1 MT-TQ MT-TS1 MT-TS2 MT-TV MT-TW PMM2 PRNP TTR WFS1
DPM3 RFT1

Disease: Stroke-like episode
UMLS: C1857287
